Structure: rhombomere 5
Species: Danio rerio
Database: Alliance of Genome Resources curated wild-type expression
Description: Hindbrain segment or neuromere posterior to rhombomere 4.
Identifier: ZFA:0000823
Synonyms: r5
Parent terms: is a rhombomere
Child terms with annotated genes: floor plate rhombomere 5 (4); roof plate rhombomere 5 (1); lower rhombic lip (2); MiD2cm (5)
Aspect: zebrafish anatomy

Genes expressed here (140):
- myo10 (myosin X): (Segmentation:14-19 somites, RNA in situ) PMID:18078791
- dab1a (DAB adaptor protein 1a): (Pharyngula:Prim-5, RNA in situ) PMID:22364494
- ywhag1 (3-monooxygenase/tryptophan 5-monooxygenase activation protein, gamma polypeptide 1): (Pharyngula:Prim-25, RNA in situ); (Pharyngula:Prim-15, RNA in situ)
- irx3b (iroquois homeobox 3b): (Segmentation:14-19 somites, RNA in situ) PMID:16217788
- emilin2b (elastin microfibril interfacer 2b): (Segmentation:14-19 somites, RNA in situ) PMID:18095348
- ackr3b (atypical chemokine receptor 3b): (Segmentation:10-13 somites, RNA in situ) PMID:23382464
- egfl6 (EGF like domain multiple 6): (Segmentation:14-19 somites, RNA in situ)
- wnt1 (wingless-type MMTV integration site family, member 1): (Segmentation:14-19 somites, RNA in situ) PMID:17137573
- tox3 (TOX high mobility group box family member 3): (Segmentation:10-13 somites, RNA in situ) PMID:21787765; (Segmentation:10-13 somites, RNA in situ) PMID:29945667
- cyp26c1 (cytochrome P450 family 26 subfamily C member 1): (Segmentation:20-25 somites, RNA in situ) PMID:15979416; (Segmentation:20-25 somites, RNA in situ) PMID:25473832; 5 more
- otpb (orthopedia homeobox b): (Segmentation:10-13 somites, RNA in situ) PMID:17074092; (Segmentation:20-25 somites, RNA in situ) PMID:17074092
- drd2b (dopamine receptor D2b): (Pharyngula:Prim-25, RNA in situ) PMID:15188433
- ucn1 (urocortin 1): (Larval:Protruding-mouth, RNA in situ) PMID:20533356; (Hatching:Long-pec, RNA in situ) PMID:20533356; 1 more
- ptp4a1 (protein tyrosine phosphatase 4A1): (Pharyngula:Prim-5, RNA in situ) PMID:23641863
- pcp4a (Purkinje cell protein 4a): (Segmentation:26+ somites, RNA in situ) PMID:16506201
- gli2a (GLI family zinc finger 2a): (Segmentation:20-25 somites, RNA in situ) PMID:15890329; (Segmentation:10-13 somites, RNA in situ) PMID:15890329
- sema3fb (sema domain, immunoglobulin domain (Ig), short basic domain, secreted, (semaphorin) 3Fb): (Segmentation:10-13 somites, RNA in situ) PMID:29945667
- nlgn3a (neuroligin 3a): (Pharyngula:Prim-5, RNA in situ) PMID:20063411
- pou3f2a (POU class 3 homeobox 2a): (Pharyngula:Prim-5, RNA in situ) PMID:26833329
- wwtr1 (WW domain containing transcription regulator 1): (Segmentation:14-19 somites, immunohistochemistry) PMID:31502954
- egr2a (early growth response 2a): (Hatching:Long-pec, RNA in situ) PMID:12175499; (Segmentation:20-25 somites, RNA in situ) PMID:36827861; 6 more
- lrp8 (low density lipoprotein receptor-related protein 8, apolipoprotein e receptor): (Pharyngula:Prim-5, RNA in situ) PMID:22364494
- esrrb (estrogen related receptor beta): (Pharyngula:Prim-25, RNA in situ) PMID:15876195; (Pharyngula:Prim-5, RNA in situ) PMID:15876195
- esrra (estrogen related receptor alpha): (Pharyngula:Prim-25, RNA in situ) PMID:15876195
- epha4a (eph receptor A4a): (Pharyngula:Prim-25, RNA in situ) PMID:20533356; (Segmentation:14-19 somites, RNA in situ) PMID:8575301; 23 more
- isl1a (ISL LIM homeobox 1a): (Segmentation:20-25 somites, RNA in situ) PMID:11493564
- hoxa3a (homeobox A3a): (Segmentation:14-19 somites, RNA in situ) PMID:15054858; (Segmentation:14-19 somites, RNA in situ) PMID:29496480; 5 more
- myo1b (myosin IB): (Pharyngula:Prim-25, RNA in situ) PMID:18078791
- ptprna (protein tyrosine phosphatase receptor type Na): (Segmentation:14-19 somites, RNA in situ) PMID:11206415
- nr2f1b (nuclear receptor subfamily 2, group F, member 1b): (Pharyngula:Prim-5, RNA in situ) PMID:22836912; (Segmentation:14-19 somites, RNA in situ) PMID:22836912
- meis1b (Meis homeobox 1 b): (Segmentation:10-13 somites, RNA in situ) PMID:11684652
- meis2a (Meis homeobox 2a): (Segmentation:10-13 somites, RNA in situ) PMID:11684652
- pou3f1 (POU class 3 homeobox 1): (Pharyngula:Prim-5, RNA in situ) PMID:8674416; (Segmentation:10-13 somites, RNA in situ) PMID:8674416; 1 more
- ascl1b (achaete-scute family bHLH transcription factor 1b): (Segmentation:20-25 somites, RNA in situ) PMID:7813774
- jag1a (jagged canonical Notch ligand 1a): (Hatching:Long-pec, RNA in situ) PMID:15830385; (Pharyngula:Prim-5, RNA in situ) PMID:15830385
- dact3b (dishevelled binding antagonist of beta catenin 3b): (Pharyngula:Prim-5, RNA in situ) PMID:25266145; (Hatching:Long-pec, RNA in situ) PMID:25266145; 1 more
- enc1 (ectodermal-neural cortex 1): (Segmentation:14-19 somites, RNA in situ) PMID:23843192; (Segmentation:10-13 somites, RNA in situ) PMID:23843192
- hnf1bb (HNF1 homeobox Bb): (Segmentation:10-13 somites, RNA in situ) PMID:18945197; (Segmentation:10-13 somites, RNA in situ) PMID:21787765
- mmp2 (matrix metallopeptidase 2): (Segmentation:10-13 somites, RNA in situ) PMID:21787765
- tshz3b (teashirt zinc finger homeobox 3b): (Segmentation:20-25 somites, RNA in situ) PMID:21714061
- rfng (RFNG O-fucosylpeptide 3-beta-N-acetylglucosaminyltransferase): (Segmentation:20-25 somites, RNA in situ) PMID:31502954; (Segmentation:20-25 somites, RNA in situ) PMID:39628452
- col28a2a (collagen, type XXVIII, alpha 2a): (Segmentation:10-13 somites, RNA in situ) PMID:21787765
- ca2 (carbonic anhydrase 2): (Segmentation:20-25 somites, RNA in situ) PMID:17651720
- ptpro (protein tyrosine phosphatase receptor type O): (Segmentation:14-19 somites, RNA in situ) PMID:23361036; (Segmentation:26+ somites, RNA in situ) PMID:23361036
- prune2 (prune homolog 2 with BCH domain): (Pharyngula:Prim-5, RNA in situ) PMID:28300657
- cers2a (ceramide synthase 2a): (Segmentation:14-19 somites, RNA in situ) PMID:23203913
- sb:cb81 (sb:cb81): (Segmentation:14-19 somites, RNA in situ)
- slc6a5 (solute carrier family 6 member 5): (Segmentation:20-25 somites, RNA in situ) PMID:24318965; (Pharyngula:Prim-5, RNA in situ) PMID:24318965
- myo10l1 (myosin X, like 1): (Segmentation:14-19 somites, RNA in situ) PMID:18078791
- nab1a (NGFI-A binding protein 1a (EGR1 binding protein 1)): (Segmentation:10-13 somites, RNA in situ) PMID:21787765
- gli2b (GLI family zinc finger 2b): (Pharyngula:Prim-25, RNA in situ) PMID:15614761
- gas6 (growth arrest specific 6): (Segmentation:14-19 somites, RNA in situ) PMID:29945667; (Segmentation:10-13 somites, RNA in situ) PMID:21787765
- hoxb2a (homeobox B2a): (Pharyngula:Prim-5, RNA in situ) PMID:10985854; (Pharyngula:Prim-5, RNA in situ) PMID:19488987; 5 more
- pax8 (paired box 8): (Segmentation:20-25 somites, RNA in situ) PMID:9671580
- hoxb1a (homeobox B1a): (Pharyngula:Prim-15, RNA in situ) PMID:17651720; (Pharyngula:Prim-5, RNA in situ) PMID:17651720
- wu:fc51e09 (wu:fc51e09): (Segmentation:10-13 somites, RNA in situ) PMID:21787765
- prdm13 (PR domain containing 13): (Pharyngula:Prim-5, RNA in situ) PMID:35390279
- gbx1 (gastrulation brain homeobox 1): (Segmentation:14-19 somites, RNA in situ) PMID:29289755; (Segmentation:20-25 somites, RNA in situ) PMID:29289755; 4 more
- celf2 (cugbp, Elav-like family member 2): (Segmentation:10-13 somites, RNA in situ) PMID:12763013; (Segmentation:14-19 somites, RNA in situ) PMID:12763013; 1 more
- irx4b (iroquois homeobox 4b): (Segmentation:20-25 somites, RNA in situ) PMID:16217788; (Pharyngula:Prim-5, RNA in situ) PMID:16217788
- tenm4 (teneurin transmembrane protein 4): (Segmentation:10-13 somites, RNA in situ) PMID:10495292
- mnx2a (motor neuron and pancreas homeobox 2a): (Pharyngula:Prim-25, RNA in situ) PMID:15063174
- btg2 (BTG anti-proliferation factor 2): (Pharyngula:Prim-5, RNA in situ); (Segmentation:20-25 somites, RNA in situ); 2 more
- tead3a (TEA domain family member 3 a): (Segmentation:10-13 somites, RNA in situ) PMID:17916448; (Segmentation:20-25 somites, RNA in situ) PMID:17916448; 1 more
- aldocb (aldolase, fructose-bisphosphate C, b): (Pharyngula:Prim-5, RNA in situ)
- nr2f2 (nuclear receptor subfamily 2, group F, member 2): (Segmentation:10-13 somites, RNA in situ) PMID:22836912
- lhx3 (LIM homeobox 3): (Pharyngula:Prim-5, immunohistochemistry) PMID:9441677
- irx4a (iroquois homeobox 4a): (Segmentation:20-25 somites, RNA in situ) PMID:16217788
- tshz2 (teashirt zinc finger homeobox 2): (Pharyngula:Prim-5, RNA in situ) PMID:20108322
- ptprn2 (protein tyrosine phosphatase receptor type N2): (Segmentation:14-19 somites, RNA in situ) PMID:11206415
- tfap2b (transcription factor AP-2 beta): (Pharyngula:Prim-5, RNA in situ) PMID:15944192
- esrrga (estrogen related receptor gamma a): (Segmentation:20-25 somites, RNA in situ) PMID:15876195; (Pharyngula:Prim-25, RNA in situ) PMID:15876195; 1 more
- sema4e (semaphorin 4e): (Pharyngula:Prim-5, RNA in situ) PMID:9867349
- hes4 (hes family bHLH transcription factor 4): (Segmentation:20-25 somites, RNA in situ) PMID:39628452
- ca8 (carbonic anhydrase 8 (inactive)): (Segmentation:10-13 somites, RNA in situ) PMID:30862666
- appb (amyloid beta precursor protein b): (Segmentation:26+ somites, RNA in situ) PMID:26994945; (Segmentation:14-19 somites, RNA in situ) PMID:26994945; 2 more
- foxb1a (forkhead box B1a): (Segmentation:14-19 somites, RNA in situ) PMID:9012518; (Segmentation:26+ somites, RNA in situ) PMID:29496480
- nlgn2a (neuroligin 2a): (Pharyngula:Prim-5, RNA in situ) PMID:20063411
- cxcr4b (C-X-C motif chemokine receptor 4b): (Pharyngula:Prim-5, RNA in situ) PMID:15659553
- dbx1a (developing brain homeobox 1a): (Segmentation:10-13 somites, RNA in situ) PMID:7907015
- cacnb3a (calcium voltage-gated channel auxiliary subunit beta 3a): (Hatching:Long-pec, RNA in situ) PMID:19035348
- wnt8b (wingless-type MMTV integration site family, member 8b): (Pharyngula:Prim-5, RNA in situ) PMID:7600994; (Pharyngula:Prim-5, RNA in situ) PMID:21533047; 2 more
- sema3d (sema domain, immunoglobulin domain (Ig), short basic domain, secreted, (semaphorin) 3D): (Segmentation:10-13 somites, RNA in situ) PMID:9915572; (Segmentation:10-13 somites, RNA in situ) PMID:16971468; 2 more
- disc1 (DISC1 scaffold protein): (Hatching:Long-pec, RNA in situ) PMID:18996920
- nlgn4xb (neuroligin 4 X-linked b): (Pharyngula:Prim-5, RNA in situ) PMID:20063411
- drd2l (dopamine receptor D2 like): (Pharyngula:Prim-25, RNA in situ) PMID:15188433; (Pharyngula:Prim-5, RNA in situ) PMID:15188433
- vldlr (very low density lipoprotein receptor): (Pharyngula:Prim-5, RNA in situ) PMID:22364494
- hoxa2b (homeobox A2b): (Pharyngula:Prim-15, RNA in situ) PMID:18469222; (Pharyngula:Prim-15, RNA in situ) PMID:16871626; 12 more
- ryr2a (ryanodine receptor 2a (cardiac)): (Hatching:Long-pec, RNA in situ) PMID:22168922
- tcf7l2 (transcription factor 7 like 2): (Hatching:Long-pec, RNA in situ) PMID:12204269
- gap43 (growth associated protein 43): (Pharyngula:Prim-5, RNA in situ) PMID:9012518
- trpc3 (transient receptor potential cation channel, subfamily C, member 3): (Pharyngula:Prim-5, RNA in situ) PMID:24038627
- nlgn3b (neuroligin 3b): (Pharyngula:Prim-5, RNA in situ) PMID:20063411
- olig2 (oligodendrocyte lineage transcription factor 2): (Hatching:Long-pec, RNA in situ) PMID:18996920; (Pharyngula:Prim-25, RNA in situ) PMID:19244509; 5 more
- ephb4a (eph receptor B4a): (Pharyngula:Prim-5, RNA in situ) PMID:17507550; (Hatching:Long-pec, RNA in situ) PMID:17507550
- rarab (retinoic acid receptor, alpha b): (Segmentation:14-19 somites, RNA in situ) PMID:17195188; (Segmentation:10-13 somites, RNA in situ) PMID:17195188
- egr1 (early growth response 1): (Segmentation:14-19 somites, RNA in situ); (Segmentation:20-25 somites, RNA in situ)
- olig3 (oligodendrocyte transcription factor 3): (Segmentation:10-13 somites, RNA in situ) PMID:19425111
- plce1 (phospholipase C, epsilon 1): (Pharyngula:Prim-5, RNA in situ) PMID:19332147
- smad1 (SMAD family member 1): (Pharyngula:Prim-25, RNA in situ) PMID:10590480; (Segmentation:14-19 somites, RNA in situ) PMID:10590480
- nhsl1a (NHS-like 1a): (Pharyngula:Prim-5, RNA in situ) PMID:21693519; (Segmentation:10-13 somites, RNA in situ) PMID:21693519
- nr2f1a (nuclear receptor subfamily 2, group F, member 1a): (Segmentation:14-19 somites, RNA in situ) PMID:22836912
- btbd6a (BTB domain containing 6a): (Segmentation:14-19 somites, RNA in situ) PMID:20080956
- dacha (dachshund a): (Pharyngula:Prim-5, RNA in situ) PMID:11850192
- nlgn2b (neuroligin 2b): (Pharyngula:Prim-5, RNA in situ) PMID:20063411
- prox2 (prospero homeobox 2): (Segmentation:20-25 somites, RNA in situ) PMID:19035352
- mafba (MAF bZIP transcription factor Ba): (Segmentation:14-19 somites, RNA in situ) PMID:16102743; (Segmentation:14-19 somites, RNA in situ) PMID:9425134; 27 more
- ptmaa (prothymosin alpha a): (Segmentation:20-25 somites, RNA in situ) PMID:18351673
- elavl3 (ELAV like RNA binding protein 3): (Pharyngula:Prim-15, RNA in situ) PMID:16125692; (Pharyngula:Prim-5, RNA in situ) PMID:15970334
- cyp26b1 (cytochrome P450 family 26 subfamily B member 1): (Hatching:Long-pec, RNA in situ) PMID:15661642; (Pharyngula:Prim-25, RNA in situ) PMID:17616924; 4 more
- cxcl12a (C-X-C motif chemokine ligand 12a): (Segmentation:14-19 somites, RNA in situ) PMID:22275004
- hapln1a (hyaluronan and proteoglycan link protein 1a): (Segmentation:14-19 somites, RNA in situ) PMID:19267601
- zic2a (zic family member 2 (odd-paired homolog, Drosophila), a): (Segmentation:10-13 somites, RNA in situ) PMID:18248235
- chrna4b (cholinergic receptor, nicotinic, alpha 4b): (Pharyngula:Prim-5, RNA in situ) PMID:19301390
- tenm3 (teneurin transmembrane protein 3): (Segmentation:10-13 somites, RNA in situ) PMID:10495292; (Segmentation:20-25 somites, RNA in situ) PMID:10495292
- nipblb (NIPBL cohesin loading factor b): (Pharyngula:Prim-5, RNA in situ) PMID:24136230
- zwi (zwilling): (Segmentation:10-13 somites, RNA in situ) PMID:21787765
- ackr3a (atypical chemokine receptor 3a): (Pharyngula:Prim-5, RNA in situ) PMID:31156639; (Segmentation:20-25 somites, RNA in situ) PMID:31156639; 1 more
- prickle1b (prickle homolog 1b): (Pharyngula:Prim-15, RNA in situ) PMID:17651720; (Segmentation:20-25 somites, RNA in situ) PMID:17651720; 1 more
- her8a (hairy-related 8a): (Segmentation:10-13 somites, RNA in situ) PMID:21586122
- epha7 (eph receptor A7): (Pharyngula:Prim-5, RNA in situ) PMID:8806819; (Segmentation:20-25 somites, RNA in situ) PMID:8806819
- cahz (carbonic anhydrase): (Segmentation:14-19 somites, RNA in situ)
- egr2b (early growth response 2b): (Segmentation:26+ somites, RNA in situ) PMID:18398471; (Segmentation:26+ somites, RNA in situ) PMID:24183937; 232 more
- nck2a (NCK adaptor protein 2a): (Segmentation:10-13 somites, RNA in situ) PMID:21787765
- pou4f2 (POU class 4 homeobox 2): (Segmentation:20-25 somites, RNA in situ) PMID:17651720
- sox9b (SRY-box transcription factor 9b): (Pharyngula:Prim-5, RNA in situ) PMID:15689370
- sb:cb190 (sb:cb190): (Segmentation:14-19 somites, RNA in situ)
- hoxc6a (homeobox C6a): (Segmentation:20-25 somites, RNA in situ) PMID:21787766
- mnx1 (motor neuron and pancreas homeobox 1): (Pharyngula:Prim-25, RNA in situ) PMID:15063174; (Hatching:Long-pec, RNA in situ) PMID:21360790; 1 more
- hoxb3a (homeobox B3a): (Segmentation:26+ somites, RNA in situ) PMID:24902847; (Segmentation:26+ somites, RNA in situ) PMID:15054858; 18 more
- sb:cb11 (sb:cb11): (Segmentation:14-19 somites, RNA in situ)
- hes1 (hes family bHLH transcription factor 1): (Segmentation:14-19 somites, RNA in situ) PMID:40228713
- sox10 (SRY-box transcription factor 10): (Pharyngula:Prim-25, RNA in situ) PMID:19244509; (Hatching:Long-pec, RNA in situ) PMID:18996920
- hoxd3a (homeobox D3a): (Pharyngula:Prim-15, RNA in situ) PMID:9425135
- mpz (myelin protein zero): (Segmentation:14-19 somites, RNA in situ) PMID:29945667
- nkx2.2a (NK2 homeobox 2a): (Segmentation:20-25 somites, RNA in situ) PMID:15890329
- col15a1b (collagen, type XV, alpha 1b): (Pharyngula:Prim-5, RNA in situ) PMID:21044700; (Segmentation:14-19 somites, RNA in situ) PMID:21044700; 1 more
- cygb1 (cytoglobin 1): (Segmentation:20-25 somites, RNA in situ); (Pharyngula:Prim-5, RNA in situ)
- dtnba (dystrobrevin, beta a): (Segmentation:10-13 somites, RNA in situ) PMID:18042440
- pax6a (paired box 6a): (Pharyngula:Prim-5, RNA in situ) PMID:16324829; (Pharyngula:Prim-15, RNA in situ) PMID:16324829; 2 more

Further genes annotated to more specific terms (10):
atoh1a fgf8a kcna1a pax2a rap1b rfx2 sb:cb101 sost trpc5a trpc7b
